familial dysautonomia
Xenopus tropicalis, Alliance of Genome Resources disease annotations

A hereditary sensory and autonomic neuropathy characterized by progressive degeneration of sensory and autonomic neurons with congenital or neonatal onset resulting in impaired pain and temperature perception and profound dysautonomia that has material basis in homozygous or compound heterozygous mutation in the ELP1 gene on chromosome 9q31. Common signs and symptoms include gastrointestinal dysfunction with vomiting crises, recurrent aspiration pneumonia, altered sensitivity to pain and temperature, extreme blood pressure variability with postural hypotension, hypotonia, decreased or absent deep tendon reflexes, decreased taste and absence of fungiform papillae of the tongue, alacrima, and early or sudden death.

Identifier: DOID:11589
Synonyms: dominant hereditary sensory neuropathy, type 3; dominant hereditary sensory neuropathy, type III; DYS; familial autonomic nervous dysfunction; FD; hereditary and autonomic neuropathy, type III
Parent terms: is a hereditary sensory and autonomic neuropathy; is a autosomal recessive disease; is a syndrome; is a Primary Dysautonomias
Evidence codes: IEA electronic annotation

Associated genes (2):
- elp1 (elongator acetyltransferase complex subunit 1): implicated via orthology, IEA based on ELP1 (Hsa), Elp1 (Mmu), IKI3 (Sce), elpc-1 (Cel)
- elp3 (elongator acetyltransferase complex subunit 3): implicated via orthology, IEA based on elpc-3 (Cel)
